Organism: Mus musculus
Source: miEAA, miRTarBase mature

microRNAs (11):
- mmu-miR-10a-5p
- mmu-miR-10b-5p
- mmu-miR-1952
- mmu-miR-25-3p
- mmu-miR-32-5p
- mmu-miR-339-5p
- mmu-miR-363-3p
- mmu-miR-367-3p
- mmu-miR-466q
- mmu-miR-92a-3p
- mmu-miR-92b-3p

microRNA set: Rhbdl3
